# GW589961A

Organism: Homo sapiens
Source: Probes & Drugs

Targets (6):
- RET (ret proto-oncogene): inhibitor; biochemical pActivity 5.94
- TEK (TEK receptor tyrosine kinase): biochemical pActivity 7.4; cellular pActivity 7.3
- FLT3 (fms related receptor tyrosine kinase 3): inhibitor; biochemical pActivity 6.06
- DDR1 (discoidin domain receptor tyrosine kinase 1): inhibitor; biochemical pActivity 6.7
- KDR (kinase insert domain receptor): biochemical pActivity 8.2
- DDR2 (discoidin domain receptor tyrosine kinase 2): inhibitor; biochemical pActivity 5.81
